PIPERACILLIN
Homo sapiens, Probes & Drugs

Targets (16):
- AMPC: biochemical pActivity 4.25
- BLAPER-2: biochemical pActivity 6.7
- DACA: inhibitor; drug target
- DACB: inhibitor; drug target
- DACC: inhibitor; drug target
- FTSI: inhibitor; drug target
- MECA: inhibitor; covalent
- MRCA: inhibitor; drug target
- MRCB: inhibitor; drug target
- MRDA: inhibitor; drug target
- PBP1: inhibitor; covalent
- PBP1B: inhibitor
- PBP2A: inhibitor
- PBP3: inhibitor
- PENA: inhibitor
- SKA: biochemical pActivity 6.54
